Organism: Homo sapiens
Source: Harmonizome dataset Phosphosite Textmining Biological Term Annotations
Set type: biological term
Association: protein-biological term associations by occurrence of biological term in abstracts of publications describing phosphosite on protein
Measurement: association by text-mining

Genes (269):
CARD9, JAK1, SSB, MLXIPL, SF3B1, MET, GSK3B, KDR, XBP1, HMGCS2, GATA4, MRTFA, STAT5B, GYS1, GAST, RACK1, ENPP1, POLR2F, SERPINA1, DCD, COX4I1, NR1I3, SMAD3, ITPR1, INSR,
NOS3, DUSP6, GJA4, COMT, LPIN1, STAT5A, YWHAB, SYK, DLGAP5, EIF4G1, STAR, EIF2B5, H1-1, TP53, TOP2A, SGK3, GNMT, ANXA1, CREBBP, EIF2S1, DLC1, PRKCE, GATA1, NR0B2, ERN1,
MGMT, FOXO3, YY1, NOLC1, STK11, CYP3A4, FECH, USF1, MKNK1, ACLY, PDZK1, CLOCK, LIFR, PPP1R12A, KAT2A, OGT, FBP1, PYGM, GPLD1, PRKCZ, MAPK3, HNRNPC, F9, H2AX, MDM2,
ATF2, BMX, FLI1, MAPK7, MAPK9, NR5A2, NR1H3, NCOA3, PAK1, IRS1, TSC2, CRY1, PPARA, PLN, STAT1, PCSK9, PPARGC1A, PITPNB, AKT1, PDIA6, ESRRG, GOLGA2, TEC, TAOK2, PRKACB,
EIF4E, ELK1, EZR, PKLR, PRKAB2, AQP5, SRC, CPT1A, CROCC, EGFR, ACACB, TERF1, MAT1A, IL6ST, FOXA2, HMGA1, PSMA2, PDIA3, PRKAA2, MAPK8, GORASP1, UBE2I, NR2C2, ALDOC, PRKCD,
BCKDHA, SREBF1, CDC25C, FGF2, CHGA, ENPP3, IRS2, POLR2A, PRL, CDK5, NR1I2, PSMA3, PAH, JUND, RPS6KA1, SLC10A2, ADRB2, BAD, IKBKB, GATA3, PDGFRB, PRKAB1, RPS6, CEBPB, NR3C1,
PTPN1, RARA, ERBB2, RELA, FASN, PTMA, NR1H4, GYS2, USO1, CSF2RB, HMGCR, KRT18, CRYAB, ARAF, CRTC2, RGS19, MTOR, CARHSP1, PRKAA1, HSF1, KCNN4, LIPE, PKN1, CRY2, VTN,
SMARCD3, HNF4A, AHR, CLK2, ACO1, ERMN, SP1, EP300, NFATC3, HAVCR2, H3C1, CES1, CDKN1B, ACACA, HSPB1, PPARG, ATF1, AIP, NOS1, EIF4EBP1, KCNMA1, NFE2L2, RPS6KB1, TAGLN2, CEBPA,
ROBO1, CYCS, PFKFB1, CDK1, FOXM1, RB1, EIF6, SGK2, SMAD2, LRATD1, CSNK1A1, CHUK, NDC80, JAK2, PTPN18, EPOR, CSNK2B, APPL1, PFKFB2, MAPT, YWHAH, MAPK1, AKT2, NDRG1, SHC1,
ALDOA, CREB1, RXRA, SIK1, GNAI2, CELF1, YES1, MAP2K4, HNRNPA3, FOXO1, PTK2, NR1H2, GRK5, ESRRA, GJA1, CSNK2A1, CEACAM1, ITGB1, ALDOB, MYL12B, ODC1, KRT8, GLUL, LEPR, PDE4B,
SIRT1, TBC1D4, MAPK14, MED1, STAP2, CALM1, ALDH1L1, IGFBP1, ULK1, NFKBIA, GSK3A, DBI, STAT3, YWHAZ, FLT1, PPP2CA, KRT6C, RAF1, GJB1

Set: liver
1: A large very vascular glandular organ of vertebrates that secretes bile and causes important changes in many of the substances contained in the blood (as by converting sugars into glycogen which it stores up until required and by forming urea). 2: Any of various large compound glands associated with the digestive tract of invertebrate animals and probably concerned with the secretion of digestive enzymes. (BRENDA Tissue and Enzyme Source Ontology, BTO_0000759)
